microRNA set: CHRDL2
Species: Homo sapiens
Database: miEAA, miRTarBase mature

microRNAs (1):
hsa-miR-335-5p
